Organism: Candida albicans SC5314
Source: Gene Ontology annotations
Aspect: biological process
Evidence codes: IBA biological aspect of ancestor

Genes annotated directly (1):
- KNS1 (serine/threonine protein kinase): involved in, IBA

Further genes annotated to more specific terms (4):
- SKY1
- MUM2 (Mum2p)
- CAALFM_C403460CA (uncharacterized protein)
- CAALFM_C302020WA (RNA-binding ribosome biosynthesis protein)

GO term: regulation of RNA splicing
Any process that modulates the frequency, rate or extent of RNA splicing, the process of removing sections of the primary RNA transcript to remove sequences not present in the mature form of the RNA and joining the remaining sections to form the mature form of the RNA.
Identifier: GO:0043484
Parent terms: is a regulation of gene expression; is a regulation of primary metabolic process
Regulates: regulates RNA splicing
Child terms with annotated genes: positive regulation of RNA splicing (1); regulation of mRNA splicing, via spliceosome (4)
